Organism: Escherichia coli K-12
Source: Gene Ontology annotations
Aspect: molecular function
Evidence codes: IBA biological aspect of ancestor; IDA direct assay; IEA electronic annotation; IMP mutant phenotype

Genes annotated directly (13):
- nuoA (NADH:quinone oxidoreductase subunit A): contributes to, IDA PMID:10587449 | enables, IMP PMID:8366049; IEA; IBA
- nuoE (NADH:quinone oxidoreductase subunit E): contributes to, IDA PMID:10587449
- ndh (NADH:quinone oxidoreductase II): enables, IDA PMID:7020757; IBA
- nuoH (NADH:quinone oxidoreductase subunit H): contributes to, IDA PMID:10587449
- nuoM (NADH:quinone oxidoreductase subunit M): contributes to, IDA PMID:10587449 | enables, IEA
- nuoC (NADH:quinone oxidoreductase subunit CD): contributes to, IDA PMID:10587449; IMP PMID:20979355; IBA | enables, IEA
- nuoJ (NADH:quinone oxidoreductase subunit J): contributes to, IDA PMID:10587449 | enables, IMP PMID:15736965; IEA
- nuoN (NADH:quinone oxidoreductase subunit N): contributes to, IDA PMID:10587449; IMP PMID:12718520; IBA | enables, IEA
- nuoL (NADH:quinone oxidoreductase subunit L): contributes to, IDA PMID:10587449 | enables, IEA
- nuoB (NADH:quinone oxidoreductase subunit B): contributes to, IDA PMID:10587449; IMP PMID:9495756 | enables, IEA
- nuoK (NADH:quinone oxidoreductase subunit K): contributes to, IDA PMID:10587449 | enables, IMP PMID:15996109
- nuoF (NADH:quinone oxidoreductase subunit F): contributes to, IDA PMID:10587449 | enables, IEA
- nuoG (NADH:quinone oxidoreductase subunit G): contributes to, IDA PMID:10587449 | enables, IEA

Genes annotated directly: enables, IEA (7):
hycE hyfI hycG hyfG hyfD hyfB hycC

Complexes and other annotated entities (1):
- Respiratory chain complex I: enables, IDA PMID:18316732

GO term: NADH dehydrogenase (ubiquinone) activity
Catalysis of the reaction: NADH + ubiquinone + 5 H+(in) = NAD+ + ubiquinol + 4 H+(out).
Identifier: GO:0008137
Synonyms: ubiquinone reductase activity
Parent terms: is a NADH dehydrogenase activity; is a electron transfer activity; is a proton transmembrane transporter activity; is a oxidoreduction-driven active transmembrane transporter activity; is a oxidoreductase activity, acting on NAD(P)H, quinone or similar compound as acceptor; is a active monoatomic ion transmembrane transporter activity
